Gene list: pulmonary neuroendocrine tumor
Species: Homo sapiens
Database: Harmonizome dataset DISEASES Text-mining Gene-Disease Association Evidence Scores
Set type: disease
Association: gene-disease associations from automated text-mining of biomedical literature
Measurement: association by text-mining

Genes (14):
- TJP1 (tight junction protein 1)
- CDH2 (cadherin 2)
- ERCC1 (ERCC excision repair 1, endonuclease non-catalytic subunit)
- TAP1 (transporter 1, ATP binding cassette subfamily B member)
- CTNNB1 (catenin beta 1)
- SLC2A1 (solute carrier family 2 member 1)
- CHGA (chromogranin A)
- SYP (synaptophysin)
- SRC (SRC proto-oncogene, non-receptor tyrosine kinase)
- SST (somatostatin)
- NCAM1 (neural cell adhesion molecule 1)
- IFNA1 (interferon alpha 1)
- POMC (proopiomelanocortin)
- CALCA (calcitonin related polypeptide alpha)
